# TRPS1 (transcriptional repressor GATA binding 1)

Organism: Homo sapiens
Source: ChEA3, GTEx co-expression library
Content: the 300 genes whose expression follows the factor's most closely across GTEx samples

Co-expressed genes (300):
ANKRD30A TFAP2B LINC00993 IRX5 ARHGAP40 VTCN1 GABRP LMX1B NLRP13 SFRP1 PI15 IRX1 NLRP8 HCAR1 CYP4Z2P TFAP2C ALX4 BHLHE40 SLC39A6 STC2 KIT STAC2 MAP3K1 CLDN8 LINC00504
AZGP1 CST9 PIAS3 LINC01875 ROCR GLI3 LINC01819 MUCL1 IRX3 ELF5 TFAP2A IRX2 KRT15 RAB6C KRT17 TPTEP1 ZFP36L1 BARX2 LINC01152 MYB OXTR TTC6 RUNX1 AUTS2 LNCPRESS1
TM4SF1-AS1 TMEM87A MAML2 KLF8 GRHL1 SLC28A3 MIR205HG SERHL2 PLD2 ANO1 ALDH3B2 SLC35D4 TACSTD2 CX3CL1 MYOF BOC CSNK1A1 SCGB1D2 ARHGEF38-IT1 ELF3 GSC SERTAD4 SLK ETV6 HES1
GATA3-AS1 CARD14 PROM2 ATF7 MCM9 LINC00536 EHF TBC1D10A CELSR1 ZNF561 TMEM26 KIAA1671 LAMC2 KRT19 PUM1 ESR1 LINC01761 CCDC6 SPICE1 CD9 CHD6 ATP13A5 GRB7 NFIB RASSF10
SP3 RARG RAB6C-AS1 EFS PPL SCARNA17 NECTIN4 PAWR SSH3 CRABP2 CALML3 DST VGLL1 TENT5B IRF2BP2 MED13L PLAC9P1 VAV3 MAST4 BHLHE40-AS1 CENPV GRHL2 LINC02303 EFNA5 LAMA3
CLCA2 NAALADL2 SP1 GPR87 F2RL2 EGFR IQANK1 TRIP6 OBP2B SCGB2A2 NOTCH2 CCNG2 SLC4A7 TTC39A-AS1 IGSF3 IQGAP1 PDLIM4 CRYBG1 LPAR6 FZD6 STK24 NCK1 IVL JAG1 CPNE3
ZNF185 SNX33 ACOX3 RHOV GJB6 CITED4 PGM2 ENDOU ZSWIM4 YAP1 H1-0 CD164L2 NFE2L2 SERTAD2 MNMIP1 VPS4B CD44 ERBB2 SERPINB13 GFRA1 NFAT5 HMG20B SEMA4B BNIPL DENND5B
ARLN PPP2R2A SEPTIN10 PPP1R13L FOXRED1 LAMB3 LYPD3 ATL2 DSC2 PKP4-AS1 LRRC1 KRT5 GFER LRIG3 EVPL MPZL1 IRX4 RCOR1 EDAR TMEM79 S100A16 JUN TRIM29 CRYBG2 IKBKB
ABI1 BTF3 TPRXL SEMA3F C6orf132 XTBD1 MYO6 EPHA1 GATA3 TP63 PTHLH GJB2 NTF4 HES2 HAGH ARHGEF38 DLG5 MDFI TMEM43 SGK3 IRF6 DSG3 FABP5 TRMT44 TPRG1
GRHL3 NET1 PLEKHN1 RPL10A RAET1E MCRIP2 VANGL2 MYSM1 ARSH ARRDC3 RELCH MPZL2 ARFIP1 THEM4 TMOD3 AFF4 SOWAHC CDH3 TMEM40 SPINT1 SPINK5 ANTKMT LMNA ZBTB7C S100A14
ARF6 KLHDC7A SH3GL1 TRAF3IP2 GNG12 WASF2 EPHB3 C6orf136 RWDD2A MPP7 MPHOSPH9 CTTNBP2NL H3-3B ACOT13 CMC2 KMT5A RIPK4 TMEM237 EYA2 VSIG10L AEBP2 DNAJC30 FZD10-AS1 TP53AIP1 SNHG33
CAPN1 ABHD10 MPHOSPH6 JUP SLC25A43 ATP7A CNOT12 CBR3 MEAK7 MAP4K5 FOXA1 WEE1 MARCHF7 MORC3 FCHO2 SULT2B1 OVOL2 ZFP36L2 RAB25 SCEL GNAI3 MRPL50 PKP3 GPNMB EPHA2
